glycerol transmembrane transport
Nakaseomyces glabratus CBS 138, Gene Ontology annotations

The directed movement of glycerol across a membrane. Glycerol is 1,2,3-propanetriol, a sweet, hygroscopic, viscous liquid, widely distributed in nature as a constituent of many lipids.

Identifier: GO:0015793
Parent terms: is a polyol transmembrane transport; is a carbohydrate transmembrane transport
Aspect: biological process
Evidence codes: IMP mutant phenotype

Genes annotated directly (2):
- FPS1 (Fps1p): acts upstream of or within, IMP PMID:23087370
- FPS2 (MIP/aquaporin family protein): acts upstream of or within, IMP PMID:23087370
